Curated Gene Ontology annotations of one organism
Evidence codes: ISS sequence or structural similarity

mitochondrial inner membrane (cellular component, GO:0005743)
- MT-CYB (Cytochrome b): located in, ISS

Organism: Myospalax aspalax
